# regulation of entry of bacterium into host cell

Organism: Gallus gallus
Source: Gene Ontology annotations
Aspect: biological process
Evidence codes: IEA electronic annotation

Any process that modulates the frequency, rate or extent of entry of bacterium into host cell.

Genes annotated directly: involved in, IEA (4):
CAV1, EXOC2, EXOC7, FUCA2

Further genes annotated to more specific terms (1):
ITGAV

Identifier: GO:2000535
Synonyms: regulation of bacterial entry into host cell; regulation of invasion of bacteria into host cell
Parent terms: is a modulation by symbiont of entry into host
Regulates: regulates entry of bacterium into host cell
Child terms with annotated genes: negative regulation of entry of bacterium into host cell (1)
